# positive regulation of cyclase activity (GO:0031281)

Organism: Mus musculus
Source: miEAA, GO Annotations indirect mature

microRNAs (13):
- mmu-miR-106b-5p
- mmu-miR-124-3p
- mmu-miR-141-3p
- mmu-miR-143-3p
- mmu-miR-15a-5p
- mmu-miR-17-5p
- mmu-miR-1955-3p
- mmu-miR-200b-3p
- mmu-miR-200c-3p
- mmu-miR-203-3p
- mmu-miR-20a-5p
- mmu-miR-324-3p
- mmu-miR-3572-3p
